Craniocervical junction constriction
Homo sapiens, Human Phenotype Ontology gene annotations

Congenital or acquired abnormalities of the occipital bone, foramen magnum, or first two cervical vertebrae that decrease the space for the lower brain stem and cervical cord. These malformations can lead to cranial nerve compression, vertebral artery compression, and obstructive hydrocephalus.

Identifier: HP:6000920
Synonyms: Tight craniocervical junction; Tight craniovertebral junction
Parent terms: is a Abnormal cervical spine morphology

Genes with this phenotype in their diseases (1):
- FGFR3 (fibroblast growth factor receptor 3): achondroplasia (OMIM:100800)
